Transcription factor: Mafk (Maf bZIP transcription factor K)
Species: Mus musculus
Database: TransmiR v3, ChIP-seq

Level 1: binding at a predicted promoter (86):
- mmu-mir-3073a
- mmu-mir-199a-2
- mmu-mir-7078
- mmu-mir-6383
- mmu-mir-6996
- mmu-mir-5130
- mmu-mir-3064
- mmu-mir-3098
- mmu-let-7a-2
- mmu-mir-7031
- mmu-mir-6938
- mmu-mir-1894
- mmu-mir-7066
- mmu-mir-6974
- mmu-mir-5620
- mmu-mir-7040
- mmu-mir-7237
- mmu-mir-5119
- mmu-mir-7118
- mmu-mir-6998
- mmu-mir-7212
- mmu-mir-7678
- mmu-mir-7057
- mmu-mir-6402
- mmu-mir-1942
- mmu-mir-7005
- mmu-mir-22
- mmu-mir-1927
- mmu-mir-33
- mmu-mir-670
- mmu-mir-5135
- mmu-mir-5103
- mmu-mir-6360
- mmu-mir-7226
- mmu-mir-1948
- mmu-mir-7687
- mmu-mir-214
- mmu-mir-6407
- mmu-mir-125b-1
- mmu-mir-3086
- mmu-mir-760
- mmu-mir-7657
- mmu-mir-6347
- mmu-mir-1843a
- mmu-mir-5623
- mmu-mir-142b
- mmu-mir-12196
- mmu-mir-6913
- mmu-mir-6936
- mmu-mir-138-2
- mmu-mir-8105
- mmu-mir-6546
- mmu-mir-5126
- mmu-mir-6928
- mmu-mir-6409
- mmu-mir-326
- mmu-mir-3109
- mmu-mir-26b
- mmu-mir-12199
- mmu-mir-7115
- mmu-mir-7077
- mmu-mir-8095
- mmu-mir-6987
- mmu-mir-451a
- mmu-mir-5124a
- mmu-mir-100
- mmu-mir-3084-1
- mmu-mir-7065
- mmu-mir-6236
- mmu-mir-3059
- mmu-mir-1945
- mmu-mir-339
- mmu-mir-1968
- mmu-mir-219c
- mmu-mir-101c
- mmu-mir-129-2
- mmu-mir-511
- mmu-mir-330
- mmu-mir-6896
- mmu-mir-135b
- mmu-mir-8103
- mmu-mir-3971
- mmu-mir-7229
- mmu-mir-6927
- mmu-mir-6391
- mmu-mir-144

Level 2: binding at a promoter supported by high-throughput data (28):
- mmu-mir-5125
- mmu-mir-6541
- mmu-mir-6345
- mmu-mir-6966
- mmu-mir-343
- mmu-mir-7052
- mmu-mir-7054
- mmu-mir-207
- mmu-mir-6905
- mmu-mir-8098
- mmu-mir-6902
- mmu-mir-6946
- mmu-mir-146a
- mmu-mir-761
- mmu-mir-6952
- mmu-mir-1967
- mmu-mir-7069
- mmu-mir-6911
- mmu-mir-6984
- mmu-mir-1983
- mmu-mir-7682
- mmu-mir-3569
- mmu-mir-148a
- mmu-mir-7651
- mmu-mir-6934
- mmu-mir-151
- mmu-mir-219b
- mmu-mir-7046
